Set: PMC2405801__F2
Species: Homo sapiens
Database: Harmonizome dataset PFOCR Pathway Figure Associations 2024
Description: Description of possible involved signalling pathways (Pathway Figure Optical Character Recognition, )
Study: PMC2405801
Link: https://pfocr.wikipathways.org/figures/PMC2405801__F2.html
Set type: pathway
Association: protein-pathway associations extracted from figures in published literature
Measurement: association by literature curation

Genes (7):
- CDC42 (cell division cycle 42)
- GRB2 (growth factor receptor bound protein 2)
- EGFR (epidermal growth factor receptor)
- EGF (epidermal growth factor)
- ELK1 (ETS transcription factor ELK1)
- ATF2 (activating transcription factor 2)
- RAC1 (Rac family small GTPase 1)
